Organism: Danio rerio
Source: Alliance of Genome Resources disease annotations
Evidence codes: IEA electronic annotation

Associated genes (5):
- foxp3a (forkhead box P3a): marker via orthology, IEA based on FOXP3 (Hsa)
- foxp3b (forkhead box P3b): marker via orthology, IEA based on FOXP3 (Hsa)
- ido1 (indoleamine 2,3-dioxygenase 1): marker via orthology, IEA based on IDO1 (Hsa)
- tgfb1a (transforming growth factor, beta 1a): marker via orthology, IEA based on TGFB1 (Hsa)
- tgfb1b (transforming growth factor, beta 1b): marker via orthology, IEA based on TGFB1 (Hsa)

Further genes annotated to more specific terms (18):
mhc1zea mhc1zja cxcl8b.3 cxcl8a mhc1uma mhc1zda mhc1zca tnfa tnfb il17a/f3 mhc1zfa cxcl8b.1 col1a1b il10 mhc1zba il17a/f1 mhc1uba col1a1a

Disease: chlamydia
A commensal bacterial infectious disease that is caused by Chlamydia trachomatis.
Identifier: DOID:11263
Synonyms: Chlamydia Infection; chlamydia infections; chlamydial disease; chlamydial Infection; chlamydia trachomatis infectious disease
Parent terms: is a commensal bacterial infectious disease; is a Bacterial Sexually Transmitted Diseases; is a Chlamydiaceae Infections
Child terms with annotated genes: trachoma (18)
